MP_ABNORMAL_CHORIOALLANTOIC_FUSION
Mus musculus, MSigDB 2026.2.Mm, Mammalian Phenotype Ontology

anomaly in the process by which a highly vascularized extra-embryonic fetal membrane is formed by fusion of the chorion and allantois; in most mammals, the chorioallantois constitutes the fetal portion of the placenta

Exact source: MP:0002824

Members (92):
Rprd2, Usp9x, Got2, Tpt1, Vps26a, Tmed2, Mib1, Pnpla6, Abi1, Hand1, Ccn1, Wnt7b, Vcam1, Pigq, Fgfr2, Gtf2ird1, Mtap, Ipo9, Dph3, Sumo2, Ptk2, Hgs, Krit1, Smad2, Supt20,
Glmn, Stk11, Mpi, Ints10, Kat7, Tgds, Itgb8, Setd2, Ss18, Dbn1, Rtel1, Epb41l5, Zfp36l1, Cep20, Kdr, Itga4, Nckap1, Grb2, Plpp3, Hus1, Lefty2, Gcn1, Erf, Crb2, Zfp568,
Dnmt3l, Gtf2i, Smad5, Smad1, Ipmk, Enpp2, Dad1, Fn1, Akap17b, Rad9a, Nr6a1, Gmeb2, Slc34a2, Dnajb6, Hnrnpu, Ldb1, Tbx4, Kctd5, Alg8, Slc30a9, Furin, Rps6ka6, Itgb1, Chmp5, Tenm4,
Esrrb, Lipt2, Chp1, Tjp1, Ccdc160, Cdx2, Tgfb1, Ppox, Pten, Foxf1, Ubr5, Hira, Ccnf, Ddx11, Urm1, Chm, Paxip1
